GO0010763 positive regulation of fibroblast migration
Homo sapiens, miEAA, miRWalk GO mature

microRNAs (25):
- hsa-miR-155-5p
- hsa-miR-96-5p
- hsa-miR-342-3p
- hsa-miR-19a-3p
- hsa-miR-183-5p
- hsa-miR-132-3p
- hsa-miR-21-5p
- hsa-miR-24-3p
- hsa-miR-148b-3p
- hsa-miR-335-5p
- hsa-let-7d-5p
- hsa-miR-30a-5p
- hsa-miR-30a-3p
- hsa-miR-17-5p
- hsa-miR-1-3p
- hsa-miR-18a-5p
- hsa-miR-92a-3p
- hsa-miR-205-5p
- hsa-miR-98-5p
- hsa-miR-31-5p
- hsa-miR-744-5p
- hsa-let-7a-5p
- hsa-let-7b-5p
- hsa-miR-633
- hsa-miR-20a-5p
